Organism: Homo sapiens
Source: Alliance of Genome Resources disease annotations
Evidence codes: IAGP association of genotype and phenotype; IEA electronic annotation

Associated genes (2):
- PMPCB (peptidase, mitochondrial processing subunit beta): implicated via orthology, IEA based on MAS1 (Sce) | implicated, IAGP
- UQCRC1 (ubiquinol-cytochrome c reductase core protein 1): implicated via orthology, IEA based on MAS1 (Sce)

Disease: multiple mitochondrial dysfunctions syndrome 6
A multiple mitochondrial dysfunctions syndrome that is characterized by hypotonia, inability to walk, poor speech, intellectual disability, and motor abnormalities, such as ataxia, dystonia, and spasticity with onset in early childhood and has material basis in autosomal recessive homozygous or compound heterozygous mutation in the PMPCB gene on chromosome 7q22.
Identifier: DOID:0070332
Synonyms: MMDS6; PMPCB-related condition; PMPCB-related mitochondrial disorder
Parent terms: is a autosomal recessive disease; is a multiple mitochondrial dysfunctions syndrome
